# X-linked deafness 5

Organism: Rattus norvegicus
Source: Rat Genome Database disease ontology annotations
Evidence codes: ISO sequence orthology

A neuropathy characterized by childhood onset of auditory neuropathy and later onset of distal sensory impairment due to diffuse peripheral neuropathy that has material basis in hemizygous or homozygous mutation in the AIFM1 gene on chromosome Xq26.1.

Genes annotated directly (2):
- Aifm1 (apoptosis inducing factor, mitochondria associated 1): ISO from CTD; ISO from OMIM
- Rab33a (RAB33A, member RAS oncogene family): ISO from ClinVar PMID:25741868

Identifier: DOID:0111741
Synonyms: AUNX1; DFNX5; X-linked auditory neuropathy 1 with peripheral sensory neuropathy; X-linked auditory neuropathy with peripheral sensory neuropathy type 1; X-linked deafness 5 with peripheral neuropathy; X-linked HSAN with deafness
Parent terms: is a X-linked nonsyndromic deafness; is a X-linked recessive disease; is a vestibulocochlear nerve disease; is a Auditory Neuropathy
